Organism: Homo sapiens
Source: miEAA, miRTarBase mature

microRNAs (10):
- hsa-miR-147a
- hsa-miR-3177-5p
- hsa-miR-335-5p
- hsa-miR-3650
- hsa-miR-3911
- hsa-miR-4652-3p
- hsa-miR-4743-3p
- hsa-miR-574-5p
- hsa-miR-644a
- hsa-miR-6867-5p

microRNA set: TMEM130
